Organism: Drosophila melanogaster
Source: FlyBase phenotype annotations (phenotypic class, or the anatomical structure affected)

Genes whose perturbation gives this phenotype (9):
- spn-A (spindle A): spn-A<1> PMID:18957704
- mei-41 (meiotic 41): mei-41<D3> PMID:18957704
- mei-9 (meiotic 9): mei-9<12> PMID:18957704; mei-9<a> PMID:18957704; mei-9<A2> PMID:18957704
- hdm (hold'em): hdm<g7> PMID:18957704
- spn-D (spindle D): spn-D<2> PMID:18957704
- spn-B (spindle B): spn-B<BU> PMID:18957704
- mus312 (mutagen-sensitive 312): mus312<D1> PMID:18957704
- mio: mio<unspecified> PMID:14973288
- okr (okra): okr<WS> PMID:18957704

Phenotype: presumptive oocyte
Cyst cell that will develop into the oocyte. There is one of these in each 16-cell cyst and it is one of the two cells that has four connections to other cyst cells (Spradling, 1993).
Identifier: FBbt:00014874
Parent terms: is a cyst cell of female germline 16-cell cyst
